TBX5 (T-box transcription factor 5)
Homo sapiens, TFLink, small-scale evidence

Targets (5):
- NPPA (natriuretic peptide A): chromatin immunoprecipitation assay, inferred by curator [GTRD, TRRUST]; PMID 29087512, 14573514, 27924024, 18451335
- ITGA9 (integrin subunit alpha 9): inferred by curator [TRRUST]; PMID 23139255, 29087512
- GJA5 (gap junction protein alpha 5): chromatin immunoprecipitation assay, inferred by curator [GTRD, TRRUST]; PMID 29087512, 27924024, 18451335
- MYH6 (myosin heavy chain 6): chromatin immunoprecipitation assay, inferred by curator [GTRD, TRRUST]; PMID 15735645, 29087512, 27924024
- CDKN2A (cyclin dependent kinase inhibitor 2A): chromatin immunoprecipitation assay, inferred by curator [GTRD, TRRUST]; PMID 20802524, 29087512, 27924024
